GO term: FAD-AMP lyase (cyclizing) activity
Species: Caenorhabditis elegans
Database: Gene Ontology annotations
Description: Catalysis of the reaction: FAD = AMP + H+ + riboflavin cyclic-4',5'-phosphate.
Identifier: GO:0034012
Parent terms: is a cyclase activity; is a phosphorus-oxygen lyase activity
Aspect: molecular function
Evidence codes: IEA electronic annotation

Genes annotated directly (1):
- W02H5.8 (Triokinase/FMN cyclase): enables, IEA
